Transcription factor: ZNF35 (zinc finger protein 35) (part 2 of 3)
Species: Homo sapiens
Database: TFLink, small- and large-scale evidence

Targets, continued:
FBXO31, CXCL2, SLC9B1, H2AC20, DPH2, AGAP2, SLC4A5, ARNT, PANK1, PALB2, USP32, OR4D9, UACA, TRAPPC6B, TMEM41B, DNAJC6, HPS4, ZNF605, ZNF343, SDE2, RPS25, FUBP3, CDCA2, RPF1, ACAT2,
PRPF40B, TMED1, IPPK, MEIS1, SNAI1, FGF18, MXD4, DGKA, SON, DGUOK, SART3, PRKCQ, CCT3, NUDT18, ALYREF, VPS39, TSLIG3B, H3C1, HCFC1, RGS20, VSIR, KITLG, IP6K2, HLA-DOA, PPP1R15B,
EPB41L4B, WDR27, PEDS1, POLR1H, CCDC80, LENG8, TRIP11, EMC1, PUM2, TOP1, ECHDC1, WNK1, YDJC, C12orf43, QSER1, PLXNC1, XRCC3, PARP10, INPP5A, RWDD4, DDX31, SLC2A12, SNF8, SLC9A1, CLK4,
DGKE, BAZ2B, RRAS, SHQ1, ZNF613, PATZ1, NCOA7, SRPK2, GPRASP3, MTERF3, ERCC8, KIF7, GPBP1, H2BC4, ZSCAN22, OVCA2, CLCN2, ELMOD2, DPAGT1, HOXC9, PDE12, FAM162A, LZTFL1, TMEM100, PKIG,
SRD5A1, TDP2, FDXR, MARK3, MMP11, NEK6, DISC1, NDFIP2, ANKRD54, PITHD1, FAAP20, SLC16A13, BRAP, C2orf42, MARCHF3, PCDHGA4, HJV, GMDS, METTL15, ZNF140, PITPNM3, RCAN1, USP5, MDP1, ILF3,
CWF19L1, CAMLG, EBNA1BP2, KLF7, PDSS1, HBP1, MX1, LANCL1, FNBP1L, LRSAM1, SPAG9, ARHGAP1, INHBE, SDHAF2, PBX3, LMNA, ENY2, SKIC3, B4GALT6, TMEM117, DDX46, DMAC2L, RGS10, ADORA2A, RBM23,
MRPL3, NR1D2, CRYM, BBS10, ARF5, PRXL2B, LDAH, PKDCC, CPLANE1, UQCC4, PYCARD, HM13, TLCD4, MTFP1, CTTNBP2NL, CUTA, DSTYK, SAR1A, STAG1, KHDC4, NUB1, LDLRAP1, FIZ1, TAF11, GALNT12,
DAND5, TRPC7, ELOVL7, DNMT1, RILPL2, NDUFS5, CACYBP, MAN2A1, LACTB, TPM4, BIVM, ECD, LPCAT4, MRPS33, GIN1, XXYLT1, ZBTB8B, RFXAP, COL4A2, CBLB, KRT13, GXYLT2, ASB8, FTSJ1, NUFIP1,
RFWD3, ZNF414, LRFN4, TMED7, MTMR14, SLC25A28, TMEM177, LSM5, GLIS1, THADA, KCTD20, TMF1, DIS3, TNR, KDM4C, WNT8A, COPG2, IL10RA, ZNF580, ST13, ESYT1, YTHDF2, BOLA3, NDST2, PLCL2,
POLR3GL, NUP153, HEMK2, ABRAXAS2, ST7, KLHL32, PMEL, ARHGDIA, SLC60A1, NEK9, ANAPC2, UBE2N, TRIP6, FBN1, RO60, CRY1, C11orf65, PDE7B, FBXW2, FAABTP, PRKD3, GTF3C3, DVL2, SMIM10L2B, FSCN1,
ASIP, GOLPH3, CCT7, ACIN1, NUCB2, RNF168, DDX56, FRRS1, IPO13, IPO11, RAB32, FXR2, AK4, PCDHGA2, CCDC34, ISCA1, COL4A5, RPS19, ERICH3, RPS24, IQCB1, MXD1, CAND1, MARVELD2, SACK1B,
ANKRD63, WDR82, C3orf38, ZBTB41, VIM, ATP6V0B, THTPA, L3HYPDH, GPR63, HACD3, CDIP1, SNRPE, RPS26, FOXN2, CLTC, ERAP1, TRAPPC11, RBM4B, TUBB2B, LSS, SAMD10, DBNL, WDR75, NUS1, SGSM1,
HYKK, ARMC1, SERHL2, NDUFA6, NUDT12, GPR17, DPH3, MARCHF6, RNF207, CFAP20, TRIM28, MBP, RAMP1, VPS36, RASA1, RAD9B, STC1, NFIX, PDK3, RPS6KL1, ATP1A1, DPP3, LAMB2, SEC61B, VAMP2,
HEXA, ITGA3, SLX9, PLEKHA5, ITGA1, CYGB, FBLL1, WIPF2, EEF1G, ADAMTS3, ZNF579, SCAPER, CC2D2A, CDK5RAP1, TMEM260, SRRM5, BCL6, KRTCAP2, SAMD3, EEPD1, RTKN2, MN1, HLA-DPB1, MYCBP, C2CD3,
ZNF426, HAUS2, TIPARP, DERA, RNF32, BTG1, CNDP2, NME3, ATXN10, LSM14B, NME5, RUVBL1, ZBTB33, GLRX5, RUSC1, BIN3, TOM1, BTBD9, CELSR3, POLD2, AHCY, CES5A, VPS72, RCAN3, ZNF34,
RMC1, KAAG1, UBE3C, RPL36A-HNRNPH2, EDRF1, ARMH4, TIMM22, DNASE1L2, MICOS10, FEZF2, ZBTB34, SMIM5, NRSN2, TMEM184B, SMC3, NFX1, CDKL3, FASTK, LMTK3, F12, DELEC1, A2ML1, HOMER2, MCM4, KLF10,
BEGAIN, SUOX, HERPUD1, ZNF571, SULF1, CMTM7, ZNF485, SLC36A1, KDM4B, SNX30, TMED10, THEM6, CDK1, PLEKHM1, RPLP0, PRELID2, NECAP1, WDR86, RIGI, ZNF606, RFESD, CDKL1, EEF1AKMT1, MED13L, HUWE1,
SLC9D1, SMTNL2, MDC1, ACVR1, LYRM4, ZNF385A, OSGEP, SKIDA1, GARIN4, ABHD18, FRAS1, JMJD4, ZNF622, IGFBP5, DET1, C10orf143, ITGAL, CHFR, AGPS, DUSP14, CPPED1, QPCTL, PTPDC1, GPR161, CACHD1,
OGG1, OBI1, VIT, GABPB2, MAP2K5, CUL9, LAMP1, PDE4B, SHLD1, KHK, TCP11L2, ARTN, FYN, SREK1IP1, LYSMD1, PROS1, PTPRH, MCCC1, FAM120B, NIPAL1, NAB1, FAM43A, SYT17, RAD17, VWCE,
ACHE, C22orf39, GCC2, COQ8B, GFY, ZNF773, ELL2, LANCL2, GPHN, SMIM19, SORT1, BECN1, CCDC15, FOSL1, POLR2J, HELLS, CBFA2T2, APC, ETV3, POLR1C, FAM111B, PPFIA3, DDX49, SPIN2B, RPL22L1,
LRRC14, CTNNA1, PPM1G, GNG5, RNH1, ZDHHC8, BEND5, CARD8, ZNF620, FHAD1, E2F1, MUTYH, RARS1, HS3ST3B1, C17orf58, TMEM126B, CIT, PCGF3, KIFC3, SERTAD3, NRIP2, FAM227A, ZSCAN16, GLI1, LPIN2,
MYO3A, ID2, ITFG1, C2CD4A, TKFC, C5orf34, ACADS, RTN4RL1, MAT2B, EIF2S1, LSR, CDK5RAP3, EZH2, DNAJB1, LRP12, STARD4, MORF4L2, C1R, TOMM20, NOTUM, IL13RA1, NRG2, ZNF808, MAPRE2, SMG8,
NEK2, AGAP1, NIF3L1, SPAG17, WIPF1, PGAP2, RECQL, ANXA2R, MME, HSD17B11, REXO1, CRACR2A, C19orf53, CEP85, RANBP9, GLIPR1L1, MNS1, GINS1, CARD10, SUPT4H1, COIL, TMEM134, AQR, MYBBP1A, NUMB,
ZFAND1, COASY, PGAM5, DHRS13, PAAF1, PCLO, CD72, COX16, NCKAP1L, IL15RA, BRI3, ENTPD6, CCDC122, PRIM2, PREB, RPUSD1, TNRC6C, WDR45, ARHGAP22, SMAD4, ATE1, EFCAB7, LIPA, IBA57, ATOSB,
PIM3, VANGL1, PPM1J, KDM2B, DCTN1, SNX2, IFNAR1, POLQ, ACBD7, C1orf122, CRLF3, KCTD8, MRPS22, LARP1B, TOR1AIP1, INTS1, FGF13, MPI, MYH9, SMC1A, RTN3, WDR4, SPG21, DPM2, SLC16A11,
B4GALT5, TIMM13, AGO2, TMEM237, MPP1, FBXW8, TUBB2A, SMARCB1, AMPD3, PIK3C3, DZANK1, DNAAF10, RABGGTB, NDUFB5, BMS1, PHLPP1, MLLT3, STX17, TBCE, BCL7C, TBC1D14, C12orf76, STX11, BRF2, TEAD1,
BTBD8, CD37, RPL27A, ZNF559, MZT1, CEP126, PPP4C, NOP2, RPL6, PODXL2, RBKS, BAP1, RAPGEF5, TOP6BL, NOC3L, SYT12, DNMBP, GPAT4, SH3GLB1, CMTR1, ZFP62, MPV17L2, SLC43A1, TIMELESS, ABCA2,
HIF1A, MCCC2, UFC1, PRRG2, ANKRD13C, PRPSAP1, CENPC, GRK6, SMOX, TMEM214, ERCC5, FOSL2, ERGIC2, LARP4B, PAIP2B, C5orf15, ZNF714, DHX8, C5AR1, METTL4, CASP3, VGLL4, MAGOH, CHP1, TBX18,
TMEM128, COQ8A, PABIR3, TRMT44, ARF6, NAV1, DAB2, ITGB1, PPP2R5D, SYCE3, SRSF6, GPATCH4, PPA1, BCORL1, RNFT2, UBE2C, MMP15, TBXA2R, KAT5, ITPKB, ATP7A, EBPL, CHD9, EXOC5, CFDP1,
MSL2, ITGAE, SLC25A17, NDUFB1, APBB1, METTL16, NFYA, CDKL5, ACTR5, ABLIM2, USP7, CSRNP3, CRK, TOX4, RAB39A, ZNF619, BTN2A2, TLE2, ARMC10, EDEM2, AP4M1, SENP6, TMEM259, NPC2, LEKR1,
NES, TPGS2, CRYZL1, ZNF689, MACIR, ZSCAN23, URB1, RASAL2, SYNCRIP, COQ9, KLHDC1, SLC30A1, ABI1, VRK3, CD46, HPD, KLHDC10, GOLGA8A, OLA1, TMEM183A, PNO1, IKZF4, SLC46A1, TRIM24, POLR2C,
ERC2, ZFHX2, TPRKB, SYMPK, ADNP2, BMP3, TTI1, ITGA7, GGA3, MARF1, RETREG1, RNGTT, CABLES2, ARHGEF1, HBS1L, AATF, GTF2F2, TSR1, CWC25, NHSL1, VPS37D, ARSK, DNAJC3, DRC3, ANKRD42,
NPAT, KDM6B, YWHAE, FAM13A, VILL, ZSCAN20, H4C1, ZSWIM6, DDR1, SECISBP2, WASHC2A, RBPJ, FBXO24, RELT, INTS4, SPA17, TSLIG3C, CDCA5, LAS1L, POC5, ZNF251, CIB1, POLI, LSM6, TNPO3,
USP19, CFAP54, PER1, NPRL2, SNX19, RPAIN, DYNLT4, AFAP1L1, GOSR1, XPC, GPR158, KLLN, ATP8B2, PIEZO1, NKX2-1, UQCC2, GATA6, PUS10, HCN1, LRRC8B, RNF8, EPB41L2, ARPC5L, NCOA5, TXNL4A,
PCED1B, ORC5, GPAM, FKBP1B, ZFR, HP1BP3, JARID2, RPA3, RAB11FIP3, DGCR8, HOMER1, CMTM3, LRRC17, COQ7, DTWD2, CCNG2, ITSN1, FOXG1, SCAMP3, CCDC126, KLHL42, PPIL3, PARP3, IFIT5, C8orf76,
HSD17B6, CLDN16, TMEM170B, PHKB, NDUFAF1, OXCT1, RPL4, HNRNPDL, FOXO6, AUH, CEP41, CIBAR1, TMEM258, SQSTM1, RDX, MEN1, UFM1, WWC1, KRTAP4-1, CEP95, U2SURP, SCGN, CXXC4, ENTREP3, KCNT1,
NANS, MB21D2, ANXA2, E2F2, SLC22A4, DMAP1, PACRGL, LONRF1, PKD2L2, MAPK6, COL6A1, STX16-NPEPL1, ATRN, ALG13, FICD, IGSF5, FGD1, ST7L, SCAND1, PIAS3, MOB4, RALGAPB, USP3, ANKRD13D, PCNX4,
RMDN1, ACLY, HMGCL, NECAB3, PWWP2A, SEPTIN11, ABRAXAS1, PLEKHG4, ASDURF, ZNF26, PIGL, ARL6IP5, NUP188, CEP350, TRA2B, NARS2, STRC, LIN9, CTDSPL2, CDC26, TBC1D2, NFKB2, PPCS, ROMO1, SSBP1,
PPP1CC, MED31, DHX40, PACSIN2, SLC16A3, EPHB1, MSANTD3, BHLHE22, PIK3R3, HADHA, CDIN1, EPS15, RNF125, HSF2BP, POLR2J3, CCDC186, NCEH1, SOCS2, HPS1, PIP4P2, ZWINT, AGPAT4, C14orf119, GNB2, FAM174C,
YARS2, ACAD11, SERGEF, MAN2A2, ZNF460, C21orf58, KIAA0408, RPLP1, PEPD, TYK2, CTNS, ALOX12B, SRRT, TMEM168, C16orf46, ARMCX5, VMA22, TRAM1, STOX2, SPATA7, WDFY1, HJURP, STX6, CIAPIN1, CATSPERD,
SDK1, ACSS2, HOOK2, POGLUT1, DGLUCY, ISG20, AFG2A, ZNF286A, TMT1B, CHN2, IGF2BP3, FAM76B, NDUFA11, NDUFC2-KCTD14, OSER1, KMT2C, ZNF438, DYNC1LI1, CTDSP1, TYSND1, THOC1, B4GALT3, PPME1, KLF5, TUT7,
UTP18, DBNDD2, SLC27A6, ETAA1, TLCD5, RBM15, TENT2, EEF1AKMT3, GGNBP2, SPHK1, ACOT2, RAB30, TRIM15, C11orf68, CASP8, CHCHD5, TTI2, TBCD, HAUS8, SIRT4, TUB, CAPS2, TNFRSF19, ABCD4, HSPA6,
AURKB, COPB2, TRMO, TBC1D4, RAVER2, TBC1D15, TPRG1L, CIITA, SBF2, CHMP4B, NABP2, CMSS1, TRAF1, AKAP9, ATP6V0A1, PPP2CB, ZBTB26, FKBP2, SUMO1, ACTR8, TSN, FKBP1A, H2BC5, EMX2, CALM2,
DNAL1, NME9, SLC3A2, GFM1, UST, MAIP1, MBD2, FASN, SAP30BP, ZBTB43, ZNF112, SMARCA2, MRPL17, PCP4, ZNF148, BARD1, NDUFA13, PRPF6, REEP5, LIMK1, TRPV2, DIAPH3, PRPF3, IL5RA, MED1,
PISD, VARS2, SCFD1, PUS1, COX18, MAPK8, CHUK, COX8A, CRIPT, PIDD1, ARAP3, UQCRH, SLC36A3, NAA35, ARHGAP27, EXD2, TLCD1, TTC23L, TWIST1, NOP16, DNAJC18, TARS2, ADRB1, RAP2C, KRT20,
ZNF282, BRMS1L, ROCK1, PDK2, CLEC16A, RAD52, EML1, LBHD1, MAX, VWA5A, ISY1, PGM3, FBXO11, COQ10A, AGER, LRRC1, SLC6A9, MRPS5, EFHD1, TMEM108, KDM5A, AP4E1, ANG, CTBP2, GOLIM4,
THRB, CYP39A1, L3MBTL3, RRAGA, TDRD3, DROSHA, SNRPB, ZNF385C, PRLR, APOO, CCDC61, PCSK1, RNF181, ADGRE3, RHCE, TSPAN10, HSP90AA1, FUZ, MRPL44, LSM4, MAGI3, KRTDAP, TRAPPC1, LOC441493, ZNF829,
PNKD, PSMB9, ATG2A, HIVEP1, STX18, FLII, S100P, ZBTB5, MAD2L1BP, NOP14, KCTD17, PIH1D1, WDR26, SF1, SRBD1, FSTL4, RANBP3, EPCAM, TSPAN17, PRDM5, MON2, JPH1, CAPN2, GRM8, IFT27,
GPN3, SETDB2, NR1H2, NFIB, MAF, TMEM129, GNAI2, CAMK4, AUNIP, ADGRL1, CELF3, RUFY3, KLHL17, SAMD13, CD2BP2, ZRSR2, RAD51B, LGALS8, JOSD2, NBAS, RBM10, PHTF2, ADPRHL1, SESN3, ZMPSTE24,
RALGPS1, UBIAD1, CCDC69, SNRPF, MTNAP1, ATP6V1H, OCEL1, PYM1, RRM2, ZSCAN29, GEMIN4, TEAD2, BACH1, KDM3B, KRT32, SGF29, YKT6, KIF18B, MYLIP, RPS15, EID2, METTL17, TXNDC5, SMIM14, PPIL4,
RAPH1, PRMT6, OMG, TRAPPC9, EGFR, ZNF195, UBQLN4, RBBP4, LNPK, POGLUT3, VANGL2, ZNF25, ZMYND15, RPS8, PCLAF, SYPL2, DCUN1D5, USPL1, KDM4D, SEPHS1, SYT2, PLEKHA8, YLPM1, MBOAT7, SDF2,
MTPAP, MFSD12, BCL11B, BACH2, NUP155, YBX1, TM9SF3, BAG1, FBXO6, COX6B1, NXPE3, RPLP2, RBFOX2, CCL26, ZNF395, ALG2, IFT20, UBXN2B, ZNF230, MLST8, RBM22, MYH10, PRPF4, LOXL1, TYW2,
MS4A8, FSBP, RLF, VPS35, ZNF430, ARID3B, METAP2, LTAP1, SUGCT, SEC24B, KCNH6, TSEN15, RREB1, CEP170, APOBEC3D, BCL2L13, ARRB1, NUBP2, SH3BGRL2, SERPINH1, GCAT, HNRNPF, GNG2, ZNF35, NKAIN4,
SMYD4, ATF7, AP3B2, WDR89, BMP7, HS3ST3A1, TRAIP, SPC25, ZNF726, ZNF260, IQCN, DTNA, RBMS3, ZNF879, PHTF1, PLN, SYNJ2BP-COX16, TSEN54, ITPRIP, HAVCR2, RNASEH2B, TP53BP1, MTOR, ZNF3, AHCYL2,
DCAF6, TIPE2, EFCAB11, MYG1, GATC, APBA1, ADPGK, CUL2, POLR3E, ARMC9, CDC73, PTTG1, DIP2C, TMEM181, CDT1, TULP3, SNX11, AAMP, ELMO1, MAPK8IP3, FASTKD1, HSPE1, RBM12B, ZNF787, SATB2,
ATP4A, GLI2, RARB, HRCT1, HSPA4, FGGY, XRCC2, RGS5, TMX4, ZC3H4, LYPLAL1, PLPBP, PSMF1, MADD, LTA4H, ERCC3, TMEM101, SMIM8, LMF1, FMO4, SNAP91, MPND, COPS3, FGFR1OP2, ARHGEF12,
RAD23B, ATG10, CHEK1, MARCHF7, MLXIPL, CASC3, PGK1, C1QL4, IKBKB, UTS2, TBC1D30, CSPP1, SNRNP70, CAMTA1, MKKS, CEP57, DENND4A, NUDT13, RALGAPA1, CCDC3, EML6, LZTS1, NBPF12, COL9A3, CACTIN,
DRAM2, MGMT, RPL23, SPIN3, DDX6, USP43, ZNF562, ZKSCAN8, CATSPERE, NDUFB11, PPP1R3E, RBBP5, NELFB, EXOC1, KARS1, PHOSPHO1, RSRP1, EIF5, RNF166, SLC9A7, NOP58, FCRL4, GPALPP1, DPY19L4, ETFA,
MAP3K6, FMO5, ENOX1, CCDC146, HMCN1, CCDC106, SRP54, EIF2B2, CKAP5, NEK5, PRKACB, ZNF155, APBA2, TMEM167B, COL1A1, NEMF, GPR108, CANX, PRSS12, BHLHE41, PDIK1L, XRN1, NEK8, ERP29, KPNB1,
CENPK, PTPA, YJU2B, TRBV14, PKD2, ZNF211, PTDSS2, TSPAN6, TDP1, NOSIP, ZNF227, PIAS4, UTP6, ARMC2, MED8, MON1B, EXOC4, DLGAP5, JUP, DBF4B, AAGAB, WRAP53, PCIF1, MRPS2, C19orf38,
IMPDH2, ZBTB20, TNPO2, COPS6, PTK2, WDR37, MAPKAPK5, PLS1, EDEM3, GPC6, SNAPIN, UBTD1, HDAC5, FBRSL1, DDX17, MRTFB, DEFB121, MAPK11, DGAT2, DRG2, GANC, SLC39A13, DNAJC25, RPL9, UBA2,
SLC2A9, ZNF536, TTC16, SLC1A5, TBX6, ENPP3, SLC20A2, DDX27, LRRC75B, SELENOM, UBE2Z, LIMCH1, GGH, UBE2A, SETD9, MAP1A, CKAP2L, ZNF652, VMAC, IPO4, PROX1, TACC3, TIMM8A, CENPH, KRABD5,
ALG9, INSYN2B, RUSC2, RHOBTB2, JUN, MAP3K2, RTTN, BAZ1B, MRPL55, FUBP1, RFXANK, TEX10, NPHP3, ATAD3B, TSSC4, VAT1, RPL26, CFAP144, ZNF283, KDM2A, OBSCN-AS1, SVIP, ENPP1, RPL36, NOCT,
PRDM2, SLFN5, ATP23, CIMIP5, NR3C2, NAXD, PTRH2, IPCEF1, POLR3A, NLK, GON4L, NUDT6, FLOT1, WWP2, CENPO, ZC3H10, TRIM25, DHFR, KDM8, CDC37L1, MSANTD2, TMT1A, ZNF789, BICRAL, TAFAZZIN,
ASIC4, DST, AIG1, SLC39A3, TXLNA, RIPOR2, PSMD11, NCAPH2, THAP3, HDAC10, LRRK2, CDCA4, SLC61A1, USP27X, PRDX1, DCTN5, ZNF423, ARL8B, ENTPD7, ZNF19, TTC33, DSC3, SOCS1, ANP32A, MICU3,
VSIG1, BRIX1, KMT2D, BRME1, EIF3B, PCNX3, C2CD2L, TMEM50B, KRABD2, GAS1, GALNT7, CLCN3, SMDT1, ARHGEF39, ASTN1, STK35, CCDC18, BRD10, POU3F2, TASOR, KDM7A, TMX3, AFG1L, CDKN2A, KRAS,
ETS1, NDST3, TCF12, HSD17B14, SEC16A, NUTF2, SLU7, MRPL21, UQCC6, ERBIN, ZNF302, PURB, SLC35E3, GALM, TRPM7, HDHD2, ABCC10, GHDC, CHKB, PIK3C2B, PABPN1, RAF1, HYCC1, TCF3, ZNF558,
GCLM, PFN2, SDC1, RRP1B, SLC71A3P, SCN2B, ZNF79, ST6GALNAC6, UBTF, RPS14, KLKB1, CDKN1A, ODAD3, FKTN, GABBR2, RCOR2, ENDOG, SYT14, OTUD7B, USE1, FOXO1, ACACA, LRRC23, RAG1, FAM229B,
GUSB, PLAU, ANKRD34A, TAF15, NAV2, RRP15, MAN1C1, AMPH, CHPF, CFAP276, MBTD1, MRPS28, TMEM39A, PLEKHM3, ZNF397, RIBC2, ANKRD46, RIF1, XPA, DLL1, MRPS16, NUCKS1, SPATA9, UCHL3, HACE1,
CYP19A1, ZNF33B, M6PR, KCNG3, GSTK1, VPS41, KLHL7, TPD52, XKR9, ICE2, INPP5K, ALDH7A1, POLR2M, PCSK6, IKZF3, CSK, TCEANC, LIG4, RFX3, ODR4, ZCWPW1, ASB2, CFLAR, SLC35G2, SPRY4,
ARSG, TOMM22, FGF19, ZNF74, AASS, FBF1, BBC3, EYA4, CFAP90, ZNF576, SLC41A2, PPID, ASPSCR1, GFRA2, JTB, POLR1F, CDK11A, SPACA9, DHRS12, MCM7, CCDC30, KANK1, EXOSC2, HIKESHI, ZNF827,
ICAM4, CTSC, TACC2, DDX3X, HOXA10, AGO1, C8orf33, ACO2, PNRC2, TIMM9, SPOP, PAPLN, RPL39L, SZT2, ERBB2, PLK2, CLPTM1, SPPL3, YARS1, AKAP19, STAU2, MTNR1A, TREX2, TMEM33, NME7,
DDX54, GSK3A, IQSEC1, LZIC, HELB, ZNF416, KLHL23, LRRC4, GAMT, ARL6IP6, CDO1, POM121L2, P4HTM, SKA2, DOCK5, MRPL12, MFAP3, LMO2, HNRNPC, TMSB15B, OAT, CHMP4A, HSPA9, ATP6V0C, LRRN3,
FAN1, ITGB3BP, ZMYM4, RAB2A, UGGT1, SH3D19, ENAH, VMA12, URM1, PTPRG, ZNF497, GNAT1, DYNC2I2, DESI1, GLI3, NOTCH1, SPATS2, SLC37A3, NDUFA2, DDA1, CLINT1, COL16A1, ADAT2, SLC25A48, DYNLL1,
PRRC2A, C15orf61, GMPR2, LRP10, HAUS1, CDH2, SLC25A23, NF1, PRSS23, SARAF, TSPYL2, DAPK2, RAB3GAP1, WDFY2, WBP1, RPS20, NFATC4, USP24, RPL13, CCNJL, SGSM2, ACOT1, MYL6, RNF220, PMF1,
ABLIM1, DLEU1, DAXX, ZNF274, N4BP2, NPR3, ROR1, PPARG, MICOS13, SOST, MTA3, UBFD1, PDCD5, NAA20, TMEM115, POLE3, SULF2, UBALD2, MINDY2, IZUMO4, FLRT3, LRRCC1, CHST11, SRP68, TUBGCP5,
ARHGEF7, RHOT1, RYR2, MAFB, LRRTM2, ARL4D, VPS13C, SIRT6, NDUFAF7, DDX55, HIGD2A, ZCCHC7, ADRM1, DIABLO, FER, COPS7A, STOML3, B4GALNT1, ARID2, TCEAL9, GNL3L, TRAV29DV5, TUT1, S100A4, YWHAQ,
ZNHIT1, UIMC1, TXNRD1, KIAA0825, RAB3GAP2, ARHGAP40, RELCH, LHFPL5, BPIFC, UBE2J2, ANKRD12, RPL39, TFPT, RHOA, SYNPO2, RUFY2, TMCO2, CIMIP6, ANTKMT, FBXL9P, BTBD19, GZF1, ECI1, KRT8, MTRF1L,
NEDD9, QSOX1, NACA, ZDHHC12, SLC41A1, TLX3, ZBTB4, NPTX1, GPRC5B, METTL1, DRC4, CSNK1G1, FAM217B, MTARC1, VCF1, OTX1, OPTN, ARHGEF2, PC, GOT2, SLC25A53, LATS1, NOX5, SCYL2, MYO18A,
NT5C, NRDE2, PSMD12, MORN4, PHF23, SPRY1, GUCD1, MACF1, BEND6, MBNL1, NTPCR, LIPH, PBRM1, SERTAD1, ARB2A, PRKAB2, MPG, GRAMD1C, ZNF225, GBA1, DUSP12, NSD3, KLHL20, TMEM169, RAI1,
NMT2, ITGA10, IFI27L1, ZNF205, FRMD4B, ACAP3, MIDN, AKAP7, ANP32E, DDX11, TM9SF1, MAP3K4, FBXL18, FRY, PHF12, MCM3AP, ATP1B1, MGAT2, FASTKD5, LYSMD2, ANXA4, H2AC6, CENPM, TPI1, MRPL15,
BRD4, GNAO1, PRMT9, GALNT1, TRMT11, ZNF473, DAD1, ZNF189, CNST, WDR24, TSHZ3, ECH1, TGFB2, RICTOR, ZNF143, TMEM255A, PQBP1, UBA5, NFE2L1, HIP1, CARF, POLG, SLC35F5, NR2F2, RPS3,
TRIM38, C15orf40, ZNF608, MTBP, FAF1, CDK12, EDEM1, KIFAP3, UBAC2, SSX2IP, IREB2, DTWD1, CHCHD2, CFAP57, ZNF334, EGR1, SEMA3C, HIRA, MED18, RBM25, TECR, MED21, CYP2R1, C19orf44, PIP4K2C,
ZNF521, MRGBP, TTC5, PUS7L, SIRT3, LRP4, FAXC, BRD2, ZSCAN12, CYTH1, PPP2R1B, UNC5B, BUD31, KCNK1, LRRC40, ELAPOR2, MED7, ZNF286B, SATB1, SH3GL3, RCN2, FUCA2, C19orf48P, ZCCHC2, KMT2B,
USP11, SHMT2, REST, ERMARD, NGFR, CCDC50, UNKL, RPUSD2, B3GAT3, ISL2, SUPV3L1, UQCRC2, CORO1C, TOR2A, ZBTB14, NUP88, VPS4B, YIF1B, SGTA, DLX6, ALDH1L1, HSPA5, PFN4, ZNF396, DNTTIP2,
NOC2L, CCND2, KIF27, RTF2, SYBU, PSMD3, KANTR, LAMTOR2, HAGH, VWA8, EMP1, BCAT1, PTRH1, FOXRED1, KDELR2, NRP1, EPHA2, TNFRSF8, LBR, AK2, SAFB, RFTN1, CHEK2, PPP3R1, PLOD3,
ACTN1, LMBRD2, ATF2, CT62, TRAPPC2B, ABHD2, TFDP2, SPRED2, DAB1, EBAG9, CLDN1, ISCA2, TMEM179, SNW1, POLDIP2, CCNYL1, EIF3L, TNRC6B, RPS7, JAK2, CFAP210, ANAPC10, CCT5, PPP1R9A, MAGI1,
TNFAIP3, SIPA1L1, KCTD9, SMPD2, CCDC174, ATP11C, MLLT11, IAH1, ADAMTS7, KIF5B, ZNF517, FOXN3, PTMS, FAT1, LSM8, IGFBP6, ZFP37, ZNF503, PIGF, CDC123, PLEKHA4, COX6C, SLFN12, DPY19L3, SLC39A6,
UGGT2, POLR3G, DNMT3A, CCAR1, RPP14, UTP23, NCBP3, NTHL1, FOCAD, YEATS4, TRIM46, ZNF197, DDN, SMARCD2, IRF6, GOSR2, AXL, HES1, ATF1, TTC21B, PPP2R5A, SRGAP3, AKT1S1, YBEY, REXO4,
CCNL1, PIP5KL1, AIP, SSRP1, MEIG1, ZNF333, ZNF621, MYO1B, VRTN, RHOBTB1, CA5B, GSTZ1, DHX30, BLTP2, SHARPIN, TRNT1, BTD, ZSWIM8, RAC1, ATP6V1E1, ETS2, PARP16, ADPRM, FGD4, ETV6,
PADI1, SLC25A26, ZMAT3, ODAD4, RTEL1, TTC13, UBE3B, MICOS10-NBL1, ILF2, CKB, TSC22D2, TMUB1, NFIA, TNFRSF21, CAPG, FAHD1, DUT, INPP1, ATP2A2, FOXP1, UNC93B1, RAD21, PDLIM1, LYPD1, ILRUN,
UPF3A, PRUNE1, ANKRD33B, AKAP8L, BRAT1, B3GLCT, CAND2, MANEA, NDRG4, EOGT, NOVA1, COPS2, PMVK, EXOSC3, COMMD2, PRKAB1, NHERF2, EP400P1, SERPINB1, ABCG2, CYB561D2, TMEM216, BAALC, RFC4, ZBED4,
TRIO, PEX16, ZNF85, FNDC3B, MCF2L, MRPS35, THAP2, ZNF696, TTYH2, ATP6V0E1, FRMD5, RIPK2, PAK6, MRPL24, NR1H3, GPSM3, RAB27A, CCDC149, CCN5, ACBD5, GNAQ, NET1, TTC28, NDUFV2, CHD1L,
COL4A1, TRIM11, NSUN6, ARHGAP45, E2F8, MAPK4, GPR6, PLPP6, MRPS34, GIT2, KHNYN, GPHA2, ANKRD11, GSTO2, ZNF593, ZKSCAN4, GABPA, DDX1, PEX11A, SPTB, TESK2, FGD6, FAM135A, PPP6R1, ATR,
ANGPT1, ARPC4-TTLL3, WTAP, CIZ1, RESF1, SECISBP2L, NUBPL, CCDC6, TAOK2, MAFA, NSG2, OMA1, MTMR4, ATPAF2, HLX, AGGF1, ATP5MJ, ST3GAL2, IMMT, MEMO1, MSTO1, FRMPD2, DEGS1, TRAJ24, MRPL39,
MCPH1, CHMP4C, NTNG2, QKI, AXDND1, C9orf85, TK2, RABEP2, KYAT3, VRK1, ZNF490, AP4B1, AP1AR, GCFC2, EEFSEC, MATK, TMEM179B, GPT2, ZNF263, KCNJ4, TWNK, ZNF266, PLK4, MYL5, NCDN,
FBXO38, NSMCE4A, DDX60L, ADAMTS1, SCN2A, LGI4, WDR74, RIOK3, ZZEF1, KXD1, VPS13D, TXNIP, TIMP2, MSX1, RPH3AL, TPD52L1, GPD1, TMEM60, CRBN, PPM1K, DHX16, H2AC21, MRPL13, TUFM, WHAMM,
SF3B2, RBL2, APTX, MRPS17, KLHL41, KMT2E, LIG3, PEBP1, YPEL3, THBS4, HECTD4, ERCC1, CCHCR1, RND2, MDH2, FAS, RRN3, SF3B3, LRR1, KLRK1, LGALS3BP, POU2F1, PEX19, NELFE, FOXP2,
RTL9, SLC17A5, HFM1, SNX9, HDIP1, CCNE2, TP53I11, RUNX3, C4orf36, CCDC117, UBN2, ATP6V1F, HOXA3, ZFP36L1, CAPRIN1, CCDC25, FXYD2, WRN, FXYD6, EGF, EIF1AD, SRSF7, EVI5, ICAM5, EOMES,
FAM3C, SCN8A, INSIG2, IKZF5, SGMS1, PLCB1, ERAL1, PXMP4, CHD2, HOXB3, SLC44A1, IL6, APPL2, ZNF774, SHOC1, MTHFS, SNRPA, STT3B, IMPACT, MFF, POLB, TCF7L2, NGRN, ADNP, JPT1,
CALCB, CCNT1, NUDT21, BLMH, GLYATL1, GPR37, R3HDM2, SPSB3, NEU1, FLYWCH2, XAB2, GDAP2, GEMIN8, SPATA24, GPR137C, PDCD6, KCTD15, ATP6V1G2, SPRED3, TRAPPC13, OXLD1, POU6F1, CCNB3, TUBA1C, DCPH1,
LRRTM3, KPNA1, SYNPR, RNF44, CDK18, MCM5, SLC30A7, ZNF587B, TGM2, MAP3K5, DLX3, BZW2, ELK3, SKAP2, PNPLA8, MAP7D1, NONO, ZNF511-PRAP1, CSNK2B, TMEM126A, CDC45, MPHOSPH10, PPIG, NDUFB2, ZNF233,
COL13A1, RANBP1, CLUL1, ELOVL5, NKIRAS2, DKKL1, CDKN1B, THAP11, ODAD2, IFT74, THOC2, MICALL1, ADI1, NSD2, TBC1D9B, CDK13, TMCC1, CYB561D1, CA14, SERINC5, OLIG2, FOXQ1, CLN3, SOWAHC, ESM1,
SKIC8, RAB11B, MED24, TAF13, ANXA9, SMG6, PPCDC, ZNF23, GPM6A, REG4, UBXN6, COL9A2, NEK1, KRT18, SETD7, ULK1, PRDX2, CIC, PPP1R18, RPS6KA2, SAXO1, FIBCD1, RPS10, UBAP1L, KCTD10,
PSMD10, TGFBR2, THOC5, GOLGB1, TBC1D2B, RBM28, SNRPC, PAX9, AK3, SYAP1, NDST4, DIPK1A, POP5, RTKN, LYN, PHF1, POC1B-GALNT4, NDE1, ZNF280D, RPSA, TP53TG5, CD6, ALPL, ULK2, AGFG1,
TM7SF2, TRIM16L, VPS29, MEAF6, TRAF6, UBE2Q2, RLIM, TLE4, TDRKH, ATN1, DNM3, ABHD13, RPN2, CPNE3, IRAK4, DIDO1, GET4, TLX1, EN2, SIPA1L3, CFAP298-TCP10L, ZDBF2, LYPLA2, EMC4, RHEBL1,
PSMD13, RIT1, ADGRG6, MREG, LTBP1, FAM169A, PFKL, ADAM19, NIP7, SERTAD2, GFOD1, METTL25B, KANSL3, CIAO2B, TMBIM4, SLC25A15, MED13, PPIH, RBM20, HLA-F, SH3GL1, ADD3, RABEPK, CCNO, ZNF839,
NUP107, GPAA1, SREBF1, MAD1L1, MIB2, C17orf100, CCDC77, RPTOR, RPS3A, PRSS35, MOB3A, POP4, C1orf56, HPCAL1, CTSB, RANBP2, SLC4A1AP, TMED2, MIEF1, PSMD1, SDHB, PRNP, TMEM37, TTC38, FAM167A,
TXN2, SYT6, DDB1, CLDN4, IGSF3, LRTOMT, IFT52, MIS18A, USP13, EXPH5, ING5, TOMM5, SNRNP35, GFAP, PRAF2, ZNF823, CNOT8, HIBCH, MDGA1, LMX1B, DSE, NBN, LPAR6, NUDT8, NOP9,
REXO5, WTIP, TTC9C, DMXL1, SLC39A11, MBD3, ZNF281, MZT2A, POU6F2, MAPDA, CHST8, ATP5ME, ZNF76, TSLIG2, RFC1, SMAD3, GABARAPL1, TMEM164, SCG3, MAP4K1, ALG1, DAPP1, SEMA7A, EDN1, UBXN8
